MP:0005013 increased lymphocyte cell number
Mus musculus, Enrichr library MGI Mammalian Phenotype 2017

Set type: genes associated with a phenotype

Genes (65):
Ank1 B4galt1 Bmal1 C8ORF4 Chrna7 Cish Cyp19a1 Egr1 Epas1 Fasl Fas Foxp3 Galnt1 Gnai2 Gp6 Icam1 Il27ra Il2ra Il5 Irf4 Itgb2 Jak2 Lcn2 Lgals2 Lgals9
Lgmn Lta Ltb Ltbr Ly6a Lyst Mfng Mmp9 Mtus1 Muc2 Ncoa3 Nfatc2 Nfkb2 Nlrp3 Pawr Pcsk1 Pdcd1 Pdlim7 Pfkfb2 Pik3cd Plau Ppm1j Ptpn11 Rpa1 Scarf1
Selplg Spp1 Sh2b3 Slc35c1 Spi1 Spta1 Suz12 Thbs1 Timd2 Timd4 Tlx1 Tnf Tnfaip3 Traf1 Txnip
